Organism: Rattus norvegicus
Source: Rat Genome Database disease ontology annotations
Evidence codes: ISO sequence orthology

Genes annotated directly (1):
- Naga (alpha-N-acetylgalactosaminidase): ISO from OMIM; ISO from ClinVar PMID:11251574

Disease: Kanzaki disease
A Schindler disease characterized by adult-onset of angiokeratoma corporis diffusum and mild intellectual impairment that has material basis in homozygous mutation in the gene encoding alpha-N-galactosaminidase (NAGA) on chromosome 22q13.
Identifier: DOID:0112319
Synonyms: alpha-N-acetylgalactosaminidase deficiency adult onset; Alpha-N-acetylgalactosaminidase deficiency type 2; alpha-N-Acetylgalactosaminidase Deficiency, Type II; NAGA deficiency type 2; NAGA Deficiency, Type II; Schindler disease, type 2
Parent terms: is a Schindler disease
